LINC02290
Homo sapiens, Enrichr library lncHUB lncRNA Co-Expression

Set type: genes whose expression correlates most with the named gene across public RNA-seq samples
Resource: https://amp.pharm.mssm.edu/lnchub/

Genes (100):
- CPEB4 (cytoplasmic polyadenylation element binding protein 4)
- ATMIN (ATM interactor)
- PRKAG2 (protein kinase AMP-activated non-catalytic subunit gamma 2)
- PRKN (parkin RBR E3 ubiquitin protein ligase)
- ATP6V0A4 (ATPase H+ transporting V0 subunit a4)
- PPARGC1A (PPARG coactivator 1 alpha)
- CLNK (cytokine dependent hematopoietic cell linker)
- KATNAL2 (katanin catalytic subunit A1 like 2)
- PNPLA8 (patatin like domain 8, phospholipase A2)
- CIPC (CLOCK interacting pacemaker)
- DEFB1 (defensin beta 1)
- ARMH4 (armadillo like helical domain containing 4)
- PTGR2 (prostaglandin reductase 2)
- GHITM (growth hormone inducible transmembrane protein)
- MPC1 (mitochondrial pyruvate carrier 1)
- ATP6V1A (ATPase H+ transporting V1 subunit A)
- TMEM213 (transmembrane protein 213)
- HABP4 (hyaluronan binding protein 4)
- EPM2A (EPM2A glucan phosphatase, laforin)
- SLC30A9 (solute carrier family 30 member 9)
- ARL6 (ARF like GTPase 6)
- PDP2 (pyruvate dehydrogenase phosphatase catalytic subunit 2)
- ZNF555 (zinc finger protein 555)
- PMS2 (PMS1 homolog 2, mismatch repair system component)
- GPHN (gephyrin)
- TDRD1 (tudor domain containing 1)
- ZDHHC15 (zDHHC palmitoyltransferase 15)
- KIFAP3 (kinesin associated protein 3)
- ZFYVE1 (zinc finger FYVE-type containing 1)
- CLN8 (CLN8 transmembrane ER and ERGIC protein)
- AP5M1 (adaptor related protein complex 5 subunit mu 1)
- FBXL17 (F-box and leucine rich repeat protein 17)
- ISCU (iron-sulfur cluster assembly enzyme)
- NNT (nicotinamide nucleotide transhydrogenase)
- TMEM255A (transmembrane protein 255A)
- PFKM (phosphofructokinase, muscle)
- BSND (barttin CLCNK type accessory subunit beta)
- NAP1L5 (nucleosome assembly protein 1 like 5)
- OGDHL (oxoglutarate dehydrogenase L)
- DLD (dihydrolipoamide dehydrogenase)
- TMEM129 (transmembrane protein 129, E3 ubiquitin ligase)
- ACTR10 (actin related protein 10)
- INSYN1 (inhibitory synaptic factor 1)
- ATP5F1A (ATP synthase F1 subunit alpha)
- KTN1 (kinectin 1)
- RNF212B (ring finger protein 212B)
- ATP6AP2 (ATPase H+ transporting accessory protein 2)
- OXCT1 (3-oxoacid CoA-transferase 1)
- KLHL3 (kelch like family member 3)
- CLCNKB (chloride voltage-gated channel Kb)
- KIF21A (kinesin family member 21A)
- BCL2L13 (BCL2 like 13)
- ATP6V1D (ATPase H+ transporting V1 subunit D)
- APLF (aprataxin and PNKP like factor)
- TSPAN5 (tetraspanin 5)
- OGDH (oxoglutarate dehydrogenase)
- PPM1L (protein phosphatase, Mg2+/Mn2+ dependent 1L)
- DMAC2L (distal membrane arm assembly component 2 like)
- UBE2QL1 (ubiquitin conjugating enzyme E2 QL1)
- KLK15 (kallikrein related peptidase 15)
- CDS2 (CDP-diacylglycerol synthase 2)
- HDHD2 (haloacid dehalogenase like hydrolase domain containing 2)
- ZNF570 (zinc finger protein 570)
- PPM1A (protein phosphatase, Mg2+/Mn2+ dependent 1A)
- RRAGD (Ras related GTP binding D)
- NKIRAS1 (NFKB inhibitor interacting Ras like 1)
- GABARAPL1 (GABA type A receptor associated protein like 1)
- ATP6V1E1 (ATPase H+ transporting V1 subunit E1)
- SPIRE1 (spire type actin nucleation factor 1)
- SOS2 (SOS Ras/Rho guanine nucleotide exchange factor 2)
- AFG1L (AFG1 like ATPase)
- SLC16A7 (solute carrier family 16 member 7)
- DGLUCY (D-glutamate cyclase)
- ATP6V1H (ATPase H+ transporting V1 subunit H)
- ACO2 (aconitase 2)
- PVALB (parvalbumin)
- TTC7B (tetratricopeptide repeat domain 7B)
- PTGER3 (prostaglandin E receptor 3)
- DLST (dihydrolipoamide S-succinyltransferase)
- IDH3A (isocitrate dehydrogenase (NAD(+)) 3 catalytic subunit alpha)
- NDUFA5 (NADH:ubiquinone oxidoreductase subunit A5)
- THSD7A (thrombospondin type 1 domain containing 7A)
- C3orf18 (chromosome 3 open reading frame 18)
- SLC25A4 (solute carrier family 25 member 4)
- DMRT2 (doublesex and mab-3 related transcription factor 2)
- ACAT1 (acetyl-CoA acetyltransferase 1)
- ATP6V1G3 (ATPase H+ transporting V1 subunit G3)
- HS6ST3 (heparan sulfate 6-O-sulfotransferase 3)
- PACRG (parkin coregulated)
- UQCRC2 (ubiquinol-cytochrome c reductase core protein 2)
- CDIP1 (cell death inducing p53 target 1)
- ERV3-1 (endogenous retrovirus group 3 member 1, envelope)
- GATB (glutamyl-tRNA amidotransferase subunit B)
- FOXI1 (forkhead box I1)
- AGBL4 (AGBL carboxypeptidase 4)
- ATP6V0D2 (ATPase H+ transporting V0 subunit d2)
- SETD3 (SET domain containing 3, actin N3(tau)-histidine methyltransferase)
- DUSP15 (dual specificity phosphatase 15)
- ARHGEF9 (Cdc42 guanine nucleotide exchange factor 9)
- TBC1D14 (TBC1 domain family member 14)
